# lymphocyte migration into lymph node

Organism: Bos taurus
Source: Gene Ontology annotations
Aspect: biological process
Evidence codes: IEA electronic annotation; ISS sequence or structural similarity

The movement of a lymphocyte within the lymphatic system into a lymph node, and its subsequent positioning within defined functional compartments such as sites of cell activation by antigen.

Genes annotated directly (3):
- FUT4 (fucosyltransferase 4): involved in, IEA; ISS
- WNK1 (WNK lysine deficient protein kinase 1): involved in, IEA
- FUT7 (fucosyltransferase 7): involved in, ISS

Identifier: GO:0097022
Synonyms: lymphocyte homing
Parent terms: is a lymphocyte migration into lymphoid organs
